# negative regulation of striated muscle contraction

Organism: Homo sapiens
Source: Gene Ontology annotations
Aspect: biological process
Evidence codes: IMP mutant phenotype

Any process that stops, prevents, or reduces the frequency, rate or extent of striated muscle contraction.

Genes annotated directly (2):
- GRK2 (G protein-coupled receptor kinase 2): involved in, IMP PMID:15051637
- ATP2A1 (ATPase sarcoplasmic/endoplasmic reticulum Ca2+ transporting 1): involved in, IMP PMID:10914677

Further genes annotated to more specific terms (7):
ADCY10, ADRB3, BIN1, MIR30E, PIK3CG, SRI, ZC3H12A

Identifier: GO:0045988
Synonyms: down regulation of striated muscle contraction; down-regulation of striated muscle contraction; downregulation of striated muscle contraction
Parent terms: is a regulation of striated muscle contraction; is a negative regulation of muscle contraction
Regulates: negatively regulates striated muscle contraction
Child terms with annotated genes: negative regulation of cardiac muscle contraction (7)
